Negative Regulation of Oxidative Stress-Induced Intrinsic Apoptotic Signaling Pathway (GO:1902176)
Homo sapiens, Enrichr library GO Biological Process 2026

Set type: genes annotated to a Gene Ontology biological process
Resource: http://www.geneontology.org/

Genes (24):
AKT1, ATF4, BAG5, FBXO7, FYN, GATA4, HIF1A, HSPB1, HTRA2, INS, MAPK7, NFE2L2, NME5, NOL3, NONO, PARK7, PINK1, PPIA, PRKN, PYCR1, RACK1, SIRT1, SOD2, TRAP1
